Cell type: Vascular smooth muscle cell(VSMC), Kidney
Species: Homo sapiens
Database: CellMarker 2.0
Cell Ontology: CL:0000359
Papers: Multiplexed droplet single-cell sequencing (Mux-Seq) of normal and transplant kidney. American journal of transplantation : official journal of the American Society of 2021 (PMID 34687145) | Integrative Omics Analysis Unravels Microvascular Inflammation-Related Pathways in Kidney Allograft Biopsies. Frontiers in immunology 2021 (PMID 34795664)
Tissue: Kidney
Condition: normal

Marker genes (3):
- MYH11 (myosin heavy chain 11): experiment (PMID 34795664)
- KAT14 (lysine acetyltransferase 14): reported as ATAC2; experiment (PMID 34795664)
- ACTA2 (actin alpha 2, smooth muscle): experiment (PMID 34687145)
